Gene list: DEXTROMETHORPHAN HYDROBROMIDE
Species: Homo sapiens
Database: Harmonizome dataset DGIdb Drug Targets 2026
Link: https://dgidb.org/results?searchType=drug&searchTerms=DEXTROMETHORPHAN HYDROBROMIDE
Set type: drug
Association: protein-drug associations by data aggregation and curation
Measurement: association by data aggregation

Genes (8):
- TBX21 (T-box transcription factor 21)
- ERCC6 (ERCC excision repair 6, chromatin remodeling factor)
- CYP3A4 (cytochrome P450 family 3 subfamily A member 4)
- SIGMAR1 (sigma receptor chaperone 1)
- GCG (glucagon)
- GRIN2A (glutamate ionotropic receptor NMDA type subunit 2A)
- ABCB1 (ATP binding cassette subfamily B member 1)
- CYP2D6 (cytochrome P450 family 2 subfamily D member 6 (gene/pseudogene))
